Phenotype: Abnormal elbow epiphysis morphology
Species: Homo sapiens
Database: Human Phenotype Ontology gene annotations
Identifier: HP:0003946
Synonyms: Abnormality of end part of the elbow bone; Abnormality of the epiphyses of the elbow
Parent terms: is a Abnormal upper limb epiphysis morphology; is a Abnormal elbow morphology

Genes with this phenotype in their diseases (3):
- COL9A2 (collagen type IX alpha 2 chain): Multiple epiphyseal dysplasia due to collagen 9 anomaly (ORPHA:166002, occasional)
- COL9A1 (collagen type IX alpha 1 chain): Multiple epiphyseal dysplasia due to collagen 9 anomaly (ORPHA:166002, occasional)
- COL9A3 (collagen type IX alpha 3 chain): Multiple epiphyseal dysplasia due to collagen 9 anomaly (ORPHA:166002, occasional)
